Organism: Homo sapiens
Source: miEAA, GO Annotations indirect mature

microRNAs (10):
- hsa-miR-4539
- hsa-miR-335-5p
- hsa-miR-6514-3p
- hsa-miR-214-5p
- hsa-miR-6811-3p
- hsa-miR-4633-5p
- hsa-miR-4680-5p
- hsa-miR-744-3p
- hsa-miR-532-5p
- hsa-miR-618

microRNA set: negative regulation of type 2 immune response (GO:0002829)
